Organism: Homo sapiens
Source: DGIdb

Targets (6):
- ATAD5 (ATPase family AAA domain containing 5): DTC
- HPGD (15-hydroxyprostaglandin dehydrogenase): DTC
- NPC1 (NPC intracellular cholesterol transporter 1): DTC
- RAB9A (RAB9A, member RAS oncogene family): DTC
- TDP1 (tyrosyl-DNA phosphodiesterase 1): DTC
- TP53 (tumor protein p53): DTC

Compound: CID 2056784
